# punctate palmoplantar keratoderma type 1

Organism: Homo sapiens
Source: GenCC gene-disease validity submissions

Genes (2):
- AAGAB (alpha and gamma adaptin binding protein): supportive (autosomal dominant, Orphanet) PMID:23000146 PMID:23064416
- COL14A1 (collagen type XIV alpha 1 chain): supportive (autosomal dominant, Orphanet) PMID:22972947

Identifier: MONDO:0019332
